Organism: Homo sapiens
Source: Harmonizome dataset GO Biological Process Annotations 2015
Set type: biological process

Genes (83):
- LILRB1 (leukocyte immunoglobulin like receptor B1)
- OPRM1 (opioid receptor mu 1)
- NLRP12 (NLR family pyrin domain containing 12)
- RSAD2 (radical S-adenosyl methionine domain containing 2)
- IL6 (interleukin 6)
- PTGER4 (prostaglandin E receptor 4)
- RAB11FIP5 (RAB11 family interacting protein 5)
- FAM3D (FAM3 metabolism regulating signaling molecule D)
- REST (RE1 silencing transcription factor)
- KCNJ11 (potassium inwardly rectifying channel subfamily J member 11)
- F2R (coagulation factor II thrombin receptor)
- TNFSF4 (TNF superfamily member 4)
- UCP2 (uncoupling protein 2)
- INS (insulin)
- PRKN (parkin RBR E3 ubiquitin protein ligase)
- IRS1 (insulin receptor substrate 1)
- RABGEF1 (RAB guanine nucleotide exchange factor 1)
- RHBDF1 (rhomboid 5 homolog 1)
- DRD3 (dopamine receptor D3)
- GHSR (growth hormone secretagogue receptor)
- DPH3 (diphthamide biosynthesis 3)
- BANK1 (B cell scaffold protein with ankyrin repeats 1)
- IL1B (interleukin 1 beta)
- MIDN (midnolin)
- FKBP1B (FKBP prolyl isomerase 1B)
- HADH (hydroxyacyl-CoA dehydrogenase)
- C1QTNF3 (C1q and TNF related 3)
- NR1H3 (nuclear receptor subfamily 1 group H member 3)
- ANXA1 (annexin A1)
- BMP8A (bone morphogenetic protein 8a)
- RGCC (regulator of cell cycle)
- TNFRSF4 (TNF receptor superfamily member 4)
- C5AR2 (complement C5a receptor 2)
- FOXP3 (forkhead box P3)
- ERP29 (endoplasmic reticulum protein 29)
- PSMD9 (proteasome 26S subunit, non-ATPase 9)
- TNFRSF9 (TNF receptor superfamily member 9)
- APOA1 (apolipoprotein A1)
- FFAR4 (free fatty acid receptor 4)
- SIRT4 (sirtuin 4)
- IFNA2 (interferon alpha 2)
- IL36RN (interleukin 36 receptor antagonist)
- TNFRSF21 (TNF receptor superfamily member 21)
- PPP3CA (protein phosphatase 3 catalytic subunit alpha)
- PTPN11 (protein tyrosine phosphatase non-receptor type 11)
- APOA2 (apolipoprotein A2)
- SYTL4 (synaptotagmin like 4)
- NPFF (neuropeptide FF-amide peptide precursor)
- PIM3 (Pim-3 proto-oncogene, serine/threonine kinase)
- IL33 (interleukin 33)
- CD34 (CD34 molecule)
- LRRC32 (leucine rich repeat containing 32)
- INHBB (inhibin subunit beta B)
- NDUFAF2 (NADH:ubiquinone oxidoreductase complex assembly factor 2)
- GAS6 (growth arrest specific 6)
- ADRA2A (adrenoceptor alpha 2A)
- HMGCR (3-hydroxy-3-methylglutaryl-CoA reductase)
- ANXA4 (annexin A4)
- SERGEF (secretion regulating guanine nucleotide exchange factor)
- SSC5D (scavenger receptor cysteine rich family member with 5 domains)
- RAB11FIP3 (RAB11 family interacting protein 3)
- STXBP5L (syntaxin binding protein 5L)
- DRD2 (dopamine receptor D2)
- F2RL1 (F2R like trypsin receptor 1)
- TNF (tumor necrosis factor)
- TRIM27 (tripartite motif containing 27)
- LGR4 (leucine rich repeat containing G protein-coupled receptor 4)
- RHBDF2 (rhomboid 5 homolog 2)
- SRGN (serglycin)
- IL10 (interleukin 10)
- CIDEA (cell death inducing DFFA like effector a)
- BTN2A2 (butyrophilin subfamily 2 member A2)
- UTS2 (urotensin 2)
- DRD4 (dopamine receptor D4)
- PDE8B (phosphodiesterase 8B)
- NLRP3 (NLR family pyrin domain containing 3)
- SFRP1 (secreted frizzled related protein 1)
- PFKL (phosphofructokinase, liver type)
- GHRL (ghrelin and obestatin prepropeptide)
- SREBF1 (sterol regulatory element binding transcription factor 1)
- RAB11FIP1 (RAB11 family interacting protein 1)
- ANGPT1 (angiopoietin 1)
- ACVR1C (activin A receptor type 1C)

Set: negative regulation of protein secretion
Any process that stops, prevents, or reduces the frequency, rate or extent of the controlled release of a protein from a cell. (Gene Ontology, GO_0050709)
Link: http://amigo.geneontology.org/amigo/term/GO:0050709
